# regulation of retrograde transport, endosome to Golgi

Organism: Sus scrofa
Source: Gene Ontology annotations
Aspect: biological process
Evidence codes: IEA electronic annotation

Any process that modulates the frequency, rate or extent of retrograde transport, endosome to Golgi.

Genes annotated directly (3):
- ATP9A (ATPase phospholipid transporting 9A): involved in, IEA
- LRRK2 (leucine rich repeat kinase 2): involved in, IEA
- USP7 (ubiquitin specific peptidase 7): involved in, IEA

Further genes annotated to more specific terms (2):
ARFIP1, EIPR1

Identifier: GO:1905279
Synonyms: regulation of retrograde (endosome to Golgi) transport
Parent terms: is a regulation of intracellular transport; is a regulation of vesicle-mediated transport
Regulates: regulates retrograde transport, endosome to Golgi
Child terms with annotated genes: negative regulation of retrograde transport, endosome to Golgi (1); positive regulation of retrograde transport, endosome to Golgi (1)
